PMC9807641-41419 2022 5508 MOESM6 ESM.xlsx-DW Genes In SW620 cells-Table S2 Down-regulated Genes In DDX17 Deficient SW620 Cells
Homo sapiens, Enrichr library Rummagene signatures

Study: PMC9807641
Set type: gene sets mined from supplementary tables of open-access papers
Resource: https://rummagene.com/

Labelled down (179):
ABCC8, ACADS, ACCS, ACSS2, ACY1, ADM2, AHRR, ALDH3A1, ALDOC, ALPG, ALPI, ALPP, APLP1, APOL1, APOL2, APOL3, APOL4, APOL6, ARHGAP33, ASCL2, ASNS, ATF6B, B3GALT4, BTC, C5AR1,
CACNA1S, CACNG6, CAMK2N2, CAVIN3, CCDC110, CCL2, CD72, CD74, CDK15, CDK5R2, CEACAM1, CEACAM21, CEACAM5, CEACAM6, CEACAM7, CEMIP, CEP131, CIITA, CKMT1A, CKMT1B, CRAT, CXCL1, CXCL2, CXCL3, CXCR1,
CYBRD1, DAZAP2, DBH, DBP, DDX17, DGCR6, DGCR6L, DHX58, DKK3, ECEL1, ELMO3, EMC3, EPS8, ESPN, FBXL8, FBXO4, FBXW4, FOXD3, FOXH1, FRY, GLS2, GSTK1, GSX1, H3C13, H3C14,
H3C15, HES7, HFE, HMGN5, HOXD8, HTRA1, IDH1, IFI35, INAFM1, IRF2, IRF5, ITGB4, ITGB6, JAK3, KCNJ4, KLF14, KLHL35, KLK1, LRCOL1, LRRC26, LTB, LZTS1, MAGI2, MAP1B, MAP2K6,
MCM7, MMP11, MPC1, MRC2, MRPL53, MT3, MTMR4, MVD, MVK, MX1, MX2, NELL2, NEURL1B, NOS2, NOXA1, NTF4, OGDHL, P2RX1, P2RX4, PAFAH1B3, PARD6A, PARP10, PGLS, PHACTR1, PIGZ,
PLCD1, PPP1R3E, PPP4C, PRAF2, PRKCG, PRR15, PRR36, PRSS16, PSG1, PSG3, PSG4, PSG6, PSG7, PSG8, PSG9, PSMB9, PTGDS, PTH1R, RAB32, RAB37, RABAC1, RGCC, RNASE1, RNPEP, RYR1,
SAA1, SAA2, SEPTIN1, SEPTIN4, SEPTIN5, SFRP5, SLAIN1, SLC25A1, SLC39A4, ST3GAL5, STAT5A, SYP, SYTL1, SYTL4, TAPBP, TCEA3, TLE6, TMC4, TMEM229B, TMEM238, TMEM270, TMEM61, TREX1, TRPM4, TSEN34,
TSPAN1, UCHL1, WNT11, ZNF467
